cop9 signalosome
Homo sapiens, Harmonizome dataset COMPARTMENTS Text-mining Protein Localization Evidence Scores

A protein complex that catalyzes the deneddylation of proteins, including the cullin component of SCF ubiquitin E3 ligase; deneddylation increases the activity of cullin family ubiquitin ligases. The signalosome is involved in many regulatory process, including some which control development, in many species; also regulates photomorphogenesis in plants; in many species its subunits are highly similar to those of the proteasome. (Gene Ontology, GO_0008180)

Set type: cellular component
Association: protein-cellular component associations from automated text-mining of biomedical literature
Measurement: association by text-mining

Genes (246):
COPS5, CUL1, BCL10, NEDD8, MALT1, CAND1, USP15, COPS2, PSMD14, COPS3, CUL4A, SKP1, DDB1, SNN, RBX1, GPR146, BLNK, ITPK1, LAT, LYN, CUL3, BCR, COPS7A, JUN, GPR160,
PMF1, BTK, TRAF6, PRKN, SKP2, SENP8, LCP2, MAP3K5, MPND, DDB2, SYK, GPR107, RGS13, LRP6, IQCH, THEMIS, DTL, NUB1, MLF1, TRIM14, CARD11, AZI2, TP53, GALNT6, COPS9,
AXIN1, TICAM1, TSPAN6, COPS8, RIPK1, GRB2, FUS, CUL4B, NFKBIA, CUL2, VAV1, MAP3K6, TMEM102, IKBKB, ITK, COPS6, DCAF11, FBXW7, CDKN1B, MAVS, SRC, NIF3L1, KCTD6, MLF2, UBE2M,
PSMD11, PLCG2, MAPK13, DDA1, MAPK12, PRKD1, SKAP1, CD40, TNFRSF4, STOML2, MAP4K1, INPP5D, LCK, GAPT, STAMBP, GAB1, CRADD, USP12, NRBP1, TRAF3, UBXN1, LRP5, PSMD4, MEMO1, EIF3E,
PSMD7, DDRGK1, MIF, EIF3H, CSGALNACT1, ARRB2, SMPD1, HIF1A, ECE1, FBXW4, CTNNAL1, CLEC1B, PDE3B, CLOCK, GPS1, CARD10, DUSP5, GAB2, TESC, CCND2, AKT1, WNT3A, NUDT3, RXFP1, PTPN11,
FYB1, ELOB, IP6K1, CARD9, ZNRF3, VHL, SF3B3, USP11, PLCG1, TOLLIP, TBATA, TEC, TNFRSF9, XAB2, CDK14, IRAK1, FZD1, PDLIM2, TRADD, CLCF1, MAPK8, DVL1, ARRB1, CHUK, CIB1,
PIAS4, TNFRSF1A, OAS2, CD40LG, EIF3M, TOM1L2, TAB1, MAP2K7, TREX2, USP33, LARS1, TRAF2, DKK2, MED10, KREMEN1, DVL2, VRK2, MIF4GD, LIN28B, CD4, PSMD3, ZMYND11, MDM2, GFER, RNF139,
CD209, A1BG, CDT1, DISC1, RNF43, CSN3, MYD88, MAPK9, CLEC4C, AKAP1, CLEC4A, PSME2, AK6, SIAH1, CDK2, LGR4, BRCA2, UXT, RIGI, RNF31, CREB3, ACKR5, SPOP, CENPW, TNIK,
EIF3K, AKAP5, UBE2S, HPSE2, HCLS1, ADRA1D, PTAFR, TCAP, POU3F2, BCAR1, SCN10A, DCAF1, TNFRSF13B, CTNND1, CASP8, ELMO1, GRK2, ASCL1, CD74, STOM, APBB1IP, USP4, ALK, EIF3F, TTN,
NOD1, MKKS, LAT2, DBNL, CACYBP, TNF, BRAP, MAP4K4, CPB1, TNFRSF25, CREB3L4, DNAJC5, GPR135, MAP4K2, TRAF5, PBK, DOCK2, MAPRE1, STK3, BCL2A1, E2F5
